Relations of Homo sapiens UPK2 in MSigDB transcription factor motif sets, through Pathway Commons

UPK2 has its expression controlled by PAX2; STAT3; TAL1; TCF3; TFCP2.